# substrate-dependent cell migration, cell extension

Organism: Danio rerio
Source: Gene Ontology annotations
Aspect: biological process
Evidence codes: ISS sequence or structural similarity

The formation of a cell surface protrusion, such as a lamellipodium or filopodium, at the leading edge of a migrating cell.

Genes annotated directly (1):
- shtn1 (shootin 1): involved in, ISS

Identifier: GO:0006930
Synonyms: substrate-bound cell migration, cell extension
Parent terms: is a plasma membrane bounded cell projection assembly; part of substrate-dependent cell migration
